Organism: Mus musculus
Source: miEAA, miRTarBase mature

microRNAs (1):
mmu-miR-3067-5p

microRNA set: Pkn2
